GO term: positive regulation of intracellular signal transduction
Species: Sus scrofa
Database: Gene Ontology annotations
Description: Any process that activates or increases the frequency, rate or extent of intracellular signal transduction.
Identifier: GO:1902533
Synonyms: positive regulation of intracellular signaling chain; up regulation of intracellular signal transduction; up regulation of intracellular signaling chain; up-regulation of intracellular signal transduction; up-regulation of intracellular signaling chain; upregulation of intracellular signal transduction
Parent terms: is a positive regulation of signal transduction; is a regulation of intracellular signal transduction
Regulates: positively regulates intracellular signal transduction
Child terms with annotated genes: positive regulation of thyroid hormone receptor signaling pathway (1); positive regulation of TOR signaling (64); positive regulation of intracellular steroid hormone receptor signaling pathway (3); positive regulation of toll-like receptor 3 signaling pathway (4); positive regulation of toll-like receptor 7 signaling pathway (5); positive regulation of toll-like receptor 8 signaling pathway (3); positive regulation of toll-like receptor 9 signaling pathway (13); positive regulation of hippo signaling (12); positive regulation of peroxisome proliferator activated receptor signaling pathway (4); positive regulation of canonical NF-kappaB signal transduction (128); positive regulation of MAPK cascade (245); positive regulation of retinoic acid receptor signaling pathway (2); positive regulation of calcium-mediated signaling (28); positive regulation of small GTPase mediated signal transduction (46); positive regulation of phosphatidylinositol 3-kinase/protein kinase B signal transduction (105); positive regulation of SMAD protein signal transduction (21); positive regulation of stress-activated protein kinase signaling cascade (11); positive regulation of nucleotide-binding domain, leucine rich repeat containing receptor signaling pathway (3); positive regulation of vitamin D receptor signaling pathway (5); positive regulation of protein kinase C signaling (2); positive regulation of inflammasome-mediated signaling pathway (24); positive regulation of cGAS/STING signaling pathway (11); positive regulation of nitric oxide-cGMP mediated signal transduction (2); positive regulation of cAMP/PKA signal transduction (10); positive regulation of phospholipase C/protein kinase C signal transduction (2); positive regulation of endoplasmic reticulum unfolded protein response (5); positive regulation of MDA-5 signaling pathway (2); positive regulation of RIG-I signaling pathway (9); positive regulation of non-canonical NF-kappaB signal transduction (32); positive regulation of signal transduction by p53 class mediator (23); positive regulation of cell cycle checkpoint (9); positive regulation of hypoxia-inducible factor-1alpha signaling pathway (1); positive regulation of SREBP signaling pathway (3); positive regulation of intrinsic apoptotic signaling pathway (28)
Aspect: biological process
Further genes annotated only to more specific terms: 647
Evidence codes: IEA electronic annotation; ISS sequence or structural similarity

Genes annotated directly (1):
- FGF1 (fibroblast growth factor 1): involved in, IEA; ISS

Genes annotated directly: involved in, IEA (30):
- PDGFB (platelet derived growth factor subunit B)
- PLCG2 (phospholipase C gamma 2)
- AVPR2 (vasopressin receptor 2)
- EFNA1 (ephrin A1)
- PLPP3 (phospholipid phosphatase 3)
- GRM5 (glutamate metabotropic receptor 5)
- VWF (von Willebrand factor)
- ARHGAP6 (Rho GTPase activating protein 6)
- TREM2 (triggering receptor expressed on myeloid cells 2)
- MID1 (midline 1)
- HMGB1 (high mobility group box 1)
- P2RX4 (purinergic receptor P2X 4)
- MID2 (midline 2)
- LAMTOR2 (late endosomal/lysosomal adaptor, MAPK and MTOR activator 2)
- TAB1 (TGF-beta activated kinase 1 (MAP3K7) binding protein 1)
- JAK2 (Janus kinase 2)
- PECAM1 (platelet and endothelial cell adhesion molecule 1)
- EPHA4 (EPH receptor A4)
- BMP6 (bone morphogenetic protein 6)
- PTK2B (protein tyrosine kinase 2 beta)
- SEMA4D (semaphorin 4D)
- PTPRJ (protein tyrosine phosphatase receptor type J)
- PDGFRB (platelet derived growth factor receptor beta)
- TNFSF11 (TNF superfamily member 11)
- TEK (TEK receptor tyrosine kinase)
- ITGAV (integrin subunit alpha V)
- CASR (calcium sensing receptor)
- ABL1 (ABL proto-oncogene 1, non-receptor tyrosine kinase)
- PTPN11 (protein tyrosine phosphatase non-receptor type 11)
- LAMTOR3 (late endosomal/lysosomal adaptor, MAPK and MTOR activator 3)
